Organism: Drosophila melanogaster
Source: Alliance of Genome Resources disease annotations
Evidence codes: IEA electronic annotation

Associated genes (1):
- gammaCOP (Coat Protein (coatomer) gamma): implicated via orthology, IEA based on Copg1 (Mmu)

Further genes annotated to more specific terms (46):
- Cph (Chronophage)
- LRR (Leucine-rich repeat)
- CG11964 (uncharacterized protein)
- IKKbeta (I-kappaB kinase beta)
- coro (Coronin)
- Prosbeta2R1 (Proteasome beta2 subunit-related 1)
- Rac2 (Rac2)
- Prosbeta2 (Proteasome beta2 subunit)
- Src64B (Src oncogene at 64B)
- CG12728 (uncharacterized protein)
- mbc (myoblast city)
- Grp170 (Grp170 co-chaperone)
- Ctps (CTP synthase)
- hop (hopscotch)
- conv (convoluted)
- DNAlig4 (DNA ligase 4)
- Stim (Stromal interaction molecule)
- CG16758 (uncharacterized protein)
- dl (dorsal)
- Prosbeta2R2 (Proteasome beta2 subunit-related 2)
- CG32756 (uncharacterized protein)
- Psf1 (Partner of Sld Five 1)
- PolD1 (DNA polymerase delta subunit 1)
- CG18128 (uncharacterized protein)
- CG9727 (uncharacterized protein)
- Shark (SH2 ankyrin repeat kinase)
- Src42A (Src oncogene at 42A)
- Ptp69D (Protein tyrosine phosphatase 69D)
- key (kenny)
- CG5846 (uncharacterized protein)
- mys (myospheroid)
- Moe (Moesin)
- Pi3K92E (Phosphatidylinositol 3-kinase 92E)
- Rac1 (Rac1)
- jumu (jumeau)
- Pi3K21B (Pi3K21B)
- nst (nesthocker)
- Fit1 (Fermitin 1)
- Dif (Dorsal-related immunity factor)
- Ak2 (Adenylate kinase 2)
- Hem (HEM-protein)
- Arpc1 (Actin-related protein 2/3 complex, subunit 1)
- Orai (orai)
- Ostgamma (Oligosaccharide transferase gamma subunit)
- Fit2 (Fermitin 2)
- pug (pugilist)

Disease: combined immunodeficiency
A primary immunodeficiency disease that involves multiple components of the immune system.
Identifier: DOID:0111962
Parent terms: is a primary immunodeficiency disease
Child terms with annotated genes: combined immunodeficiency and megaloblastic anemia with or without hyperhomocysteinemia (1); B cell and dendritic cell deficiency (1); T cell, B cell, and NK cell deficiency (1); immunodeficiency 55 (1); immunodeficiency 50 (1); immunodeficiency 33 (1); immunodeficiency 71 (1); immunodeficiency 72 (1); immunodeficiency 73b with defective neutrophil chemotaxis and lymphopenia (2); immunodeficiency 73c with defective neutrophil chemotaxis and hypogammaglobulinemia (2); immunodeficiency 73a with defective neutrophil chemotaxis and leukocytosis (2); severe combined immunodeficiency (20); combined T cell and B cell immunodeficiency (19)
